# 5637

Organism: Homo sapiens
Source: Harmonizome dataset GDSC Cell Line Gene Expression Profiles
Set type: cell line
Association: gene-cell line associations by differential expression of gene across cell lines
Measurement: gene expression by microarray

High expression (63):
TATDN2 BRPF1 CCL13 E2F3 SETD5 TSEN2 HBEGF EMC3 RAF1 MKRN2 HRH1 WNT7A TAF15 MMP28 SEC13 MRPL39 NAA35 FTSJ1 IL1A IL36G ARPC4 SURF2 CHAF1B IFT22 TADA3
ANKLE2 MED17 GAREM1 IFT74 ZNF207 UTP18 CCDC93 THBD LRRC49 SERPINB8 OGG1 GATC PFDN1 DCTD AP4M1 CCDC90B PANK2 RIOK3 USP39 TIMP4 ZNHIT3 CDKAL1 IL11 BIRC2 SERPINB2
MCOLN3 CAMSAP1 GOSR2 TUBGCP3 ATF3 AKAP5 IL1B NXT1 KCNJ15 CCN6 PRPS2 GCC1 MORC3

Low expression (220):
CDH6 ACBD4 MYCN RPL39L TNFSF9 FHOD1 H4C1 KCNA4 DPYSL4 MYEF2 POU1F1 KIR3DX1 GPLD1 MUC3B CALM3 KCNV2 LIPC ABCA3 CYP2E1 JAKMIP2 A4GNT ALG12 CHRND AGPAT1 USP53
PDPN CDKN2D CELA2B RHBG SH2D1A PAQR6 AR CCDC71 PROM1 SCN10A COL19A1 MINAR1 NCALD IGHG1 HABP2 NACC1 PRPS1L1 PIP5K1B SETD1A TRIM48 EGLN3 DUSP9 DNAH7 PODXL2 KCNC2
PKNOX2 GABARAP GABRR1 RFPL1S DFFB PECAM1 CYP2B6 F13A1 PLPPR2 EPB41L3 RAB5B UNC93A TAF9B HAND2-AS1 SLC2A2 SSBP3 MORN1 MUC5AC AGXT OR2H2 ZEB1 CHAT ZMYM3 ADAP2 GAMT
MYOM1 KCNH4 DZIP3 PRTN3 TM4SF4 TPI1 SPTA1 KEL EDN3 CSN2 PTGDR HOXC4 CCL21 SPMAP2 PRX APBA2 ARID5A FRZB ZMYND11 SP140 GDAP1L1 LMO1 ALDOA CLCA1 F13B
MNDA BMP3 IL10RA MKRN3 KLHL26 BMP10 C5AR1 INSM1 ALDH2 GPR135 HECTD3 TCEAL2 S1PR5 DNAH2 SYN3 PYY CLUL1 SLC28A3 IRX5 NIN ACTL8 SPARCL1 PTTG2 FOXB1 ATP6V1B1
PART1 ADGRE2 TRPC6 MYO1A HSPB8 SOCS7 ACTC1 MYL7 WNT1 TBX1 CDX4 DIO1 ZNF276 KLRC4 NPR1 TNS4 DNAAF1 ABCF3 RECK GCNT3 CHD2 HIF1AN SLC9A3 CDC42SE2 FABP7
IGSF1 MRPS18B CMTR1 LRP8 ZNF174 ZP2 MRAS VAMP2 MXD3 ALAS2 SSR1 DKK4 PDZRN3 AQP7 BPIFA1 SLC25A11 CACNA1A ZMAT3 TARS2 LARGE1 GJB1 GGA2 RAG2 RAI2 SLC14A1
KRT9 MOCS1 PKLR NLRP1 TACR2 PCP4 CRISP3 TBC1D10B TEC MSR1 DCN CCND2 ARHGAP28 SOX11 MOG PCYT1B RFX1 KLRG1 CRY2 ITM2A PCDHA9 LPO SLC1A6 USP19 GPR85
CARD14 LRRC3 H2BC4 CAPNS1 PRMT7 HUNK FTO NES KDM8 SERF2 GREM2 SLC17A6 GRK1 BARX1 HSD3B1 NTS MLN ELAVL3 SKIC2 TXNRD2
